microRNA set: DNA metabolic process (GO:0006259)
Species: Mus musculus
Database: miEAA, GO Annotations indirect mature

microRNAs (27):
mmu-miR-128-3p, mmu-miR-148a-3p, mmu-miR-148b-3p, mmu-miR-149-5p, mmu-miR-152-3p, mmu-miR-3099-3p, mmu-miR-3470b, mmu-miR-452-3p, mmu-miR-466d-5p, mmu-miR-466f-3p, mmu-miR-466h-5p, mmu-miR-466i-5p, mmu-miR-466j, mmu-miR-466k, mmu-miR-466l-5p, mmu-miR-466m-5p, mmu-miR-466n-5p, mmu-miR-466q, mmu-miR-467f, mmu-miR-5104, mmu-miR-669c-3p, mmu-miR-669m-5p, mmu-miR-6715-3p, mmu-miR-681, mmu-miR-6997-3p,
mmu-miR-7a-5p, mmu-miR-871-5p
